# protein transporter activity (GO:0008565)

Organism: Caenorhabditis elegans
Source: WormEnrichr library GO Molecular Function AutoRIF Predicted zscore
Set type: genes predicted for the term from their co-expression with genes already linked to it

Genes (200):
aat-5, abts-3, acy-1, acy-3, aex-3, amt-3, arcp-1, atgp-1, atln-2, avr-14, B0198.3, bam-2, bug-1, C03H5.6, C26D10.6, camt-1, cca-1, ccb-1, cdk-14, cdka-1, ceh-18, cest-19, cfi-1, cha-1, che-12,
ckr-2, cla-1, clh-2, clip-1, cpna-5, daf-5, dep-1, dgk-1, dgk-3, dgk-5, DH11.5, dlk-1, dmsr-1, dmsr-8, dop-2, dop-5, dyc-1, dyn-1, eat-4, egl-10, egl-19, egl-2, egl-8, exc-7, exp-2,
F10E7.9, F21D12.3, F28E10.1, F32B5.7, F54E4.3, F54G2.1, feh-1, fmil-1, frm-3, frm-8, gap-1, gar-2, gar-3, gbb-1, gbb-2, gfrl-1, glc-3, glt-4, gpa-7, gpcp-1, H10E21.5, hda-4, hif-1, hlh-30, ida-1,
ilcr-1, inx-1, jip-1, jnk-1, jph-1, K05F1.6, K09F5.6, kcc-2, kcnl-1, kin-1, kin-2, kin-29, klp-4, kvs-3, lec-3, lev-10, lgc-39, lgc-50, lim-9, lin-14, lin-18, lin-2, lin-59, M03C11.1, madd-4,
marc-5, max-1, mca-3, mef-2, mfsd-6, mgl-2, mgl-3, mig-39, mpz-1, nca-2, ncx-2, ncx-4, nep-11, nep-2, nep-21, nep-26, nhr-1, nhr-88, nlg-1, nrsn-1, nrx-1, nssp-70, olrn-1, pde-1, pde-3,
pde-4, pdfr-1, pef-1, pitp-1, pkc-1, plc-1, pll-1, plx-2, ptl-1, ptp-1, ptp-3, qui-1, rab-3, rbf-1, rgs-6, rhgf-1, rig-3, rimb-1, rpm-1, rpy-1, sad-1, saeg-1, seb-3, sem-4, shl-1,
sipa-1, slo-1, slo-2, sma-9, spv-1, syd-1, T12A7.2, T13H5.1, T23F2.2, T28D6.4, T28D6.5, tag-180, tax-6, tmc-1, tom-1, tpa-1, trk-1, trp-2, twk-2, unc-1, unc-10, unc-103, unc-104, unc-13, unc-14,
unc-16, unc-18, unc-2, unc-31, unc-36, unc-41, unc-43, unc-49, unc-53, unc-58, unc-64, unc-7, unc-73, unc-79, unc-80, unc-82, unc-9, W05H12.1, xbx-5, Y47A7.2, Y54G2A.26, Y64G10A.7, ZC581.9, zfh-2, ZK265.7
